Gene set: TG(14:0/24:1(15Z)/20:3n6)
Species: Homo sapiens
Database: Harmonizome dataset HMDB Metabolites of Enzymes
Link: http://www.hmdb.ca/metabolites/HMDB42499
Set type: metabolite
Association: protein-metabolite associations by manual literature curation
Measurement: association by literature curation

Genes (34):
- APOA1 (apolipoprotein A1)
- APOA4 (apolipoprotein A4)
- APOA5 (apolipoprotein A5)
- APOB (apolipoprotein B)
- APOC3 (apolipoprotein C3)
- APOE (apolipoprotein E)
- CD36 (CD36 molecule (CD36 blood group))
- CEL (carboxyl ester lipase)
- CES1 (carboxylesterase 1)
- CETP (cholesteryl ester transfer protein)
- CPT1A (carnitine palmitoyltransferase 1A)
- CPT1B (carnitine palmitoyltransferase 1B)
- CPT2 (carnitine palmitoyltransferase 2)
- DGAT1 (diacylglycerol O-acyltransferase 1)
- DGAT2 (diacylglycerol O-acyltransferase 2)
- LIPA (lipase A, lysosomal acid type)
- LIPC (lipase C, hepatic type)
- LIPE (lipase E, hormone sensitive type)
- LIPF (lipase F, gastric type)
- LIPG (lipase G, endothelial type)
- LPL (lipoprotein lipase)
- MGLL (monoglyceride lipase)
- MOGAT1 (monoacylglycerol O-acyltransferase 1)
- MOGAT2 (monoacylglycerol O-acyltransferase 2)
- MOGAT3 (monoacylglycerol O-acyltransferase 3)
- MTTP (microsomal triglyceride transfer protein)
- P4HB (prolyl 4-hydroxylase subunit beta)
- PLB1 (phospholipase B1)
- PNLIP (pancreatic lipase)
- PNLIPRP1 (pancreatic lipase related protein 1)
- PNLIPRP2 (pancreatic lipase related protein 2 (gene/pseudogene))
- PNPLA3 (patatin like domain 3, 1-acylglycerol-3-phosphate O-acyltransferase)
- PNPLA4 (patatin like domain 4, phospholipase and triacylglycerol lipase)
- SLC27A1 (solute carrier family 27 member 1)
